Organism: Homo sapiens
Source: Human Phenotype Ontology gene annotations

Genes with this phenotype in their diseases (3):
- BRD4 (bromodomain containing 4): Cornelia de Lange syndrome 6 (OMIM:620568, 1/1)
- FOXF1 (forkhead box F1): alveolar capillary dysplasia with misalignment of pulmonary veins (OMIM:265380, 1/37)
- TBX6 (T-box transcription factor 6): Autosomal dominant spondylocostal dysostosis (ORPHA:1797, occasional); spondylocostal dysostosis 5 (OMIM:122600)

Phenotype: Posterior rib fusion
Complete or partial merging of the posterior part of adjacent ribs.
Identifier: HP:0000913
Parent terms: is a Rib fusion
